Disease: neurodevelopmental disorder with progressive spasticity and brain abnormalities
Species: Xenopus tropicalis
Database: Alliance of Genome Resources disease annotations
Description: An autosomal recessive intellectual developmental disorder characterized by global developmental delay with moderate to severely impaired intellectual development, poor or absent speech, hypotonia, and delayed walking or inability to walk that has material basis in homozygous or compound heterozygous mutation in the EEFSEC gene on chromosome 3q21.
Identifier: DOID:0070816
Synonyms: NEDPSB
Parent terms: is a autosomal recessive intellectual developmental disorder; is a Nervous System Malformations; is a Muscle Spasticity
Evidence codes: IEA electronic annotation

Associated genes (1):
- eefsec (eukaryotic elongation factor, selenocysteine-tRNA-specific): implicated via orthology, IEA based on EEFSEC (Hsa)
